Organism: Homo sapiens
Source: Enrichr library Jensen COMPARTMENTS
Set type: proteins located in a subcellular compartment
Resource: http://compartments.jensenlab.org/

Genes (148):
- DNAH1 (dynein axonemal heavy chain 1)
- SPINK2 (serine peptidase inhibitor Kazal type 2)
- NUDT1 (nudix hydrolase 1)
- ATP8B3 (ATPase phospholipid transporting 8B3)
- PPFIA3 (PPFI scaffold protein A3)
- SUN1 (Sad1 and UNC84 domain containing 1)
- CCR6 (C-C motif chemokine receptor 6)
- PLA1A (phospholipase A1 member A)
- CIMAP1A (ciliary microtubule associated protein 1A)
- RND2 (Rho family GTPase 2)
- IZUMO1 (izumo sperm-oocyte fusion 1)
- AKAP3 (A-kinase anchoring protein 3)
- GLIPR1L1 (GLIPR1 like 1)
- SPAG9 (sperm associated antigen 9)
- SPAG8 (sperm associated antigen 8)
- IFT27 (intraflagellar transport 27)
- HEXB (hexosaminidase subunit beta)
- KNL1 (kinetochore scaffold 1)
- NCF2 (neutrophil cytosolic factor 2)
- AK8 (adenylate kinase 8)
- PTCHD3 (patched domain containing 3 (gene/pseudogene))
- ACRBP (acrosin binding protein)
- PACRG (parkin coregulated)
- ATP6V0A2 (ATPase H+ transporting V0 subunit a2)
- SPACA9 (sperm acrosome associated 9)
- TCP1 (t-complex 1)
- ITGA1 (integrin subunit alpha 1)
- HSP90AA1 (heat shock protein 90 alpha family class A member 1)
- SPAM1 (sperm adhesion molecule 1)
- SLIRP (SRA stem-loop interacting RNA binding protein)
- PFKM (phosphofructokinase, muscle)
- ATP2B4 (ATPase plasma membrane Ca2+ transporting 4)
- AK1 (adenylate kinase 1)
- SEPTIN12 (septin 12)
- GABARAP (GABA type A receptor-associated protein)
- CATSPERD (catsper channel auxiliary subunit delta)
- PCSK4 (proprotein convertase subtilisin/kexin type 4)
- PGAM4 (phosphoglycerate mutase family member 4)
- TRIP11 (thyroid hormone receptor interactor 11)
- TEX22 (testis expressed 22)
- SLC26A6 (solute carrier family 26 member 6)
- AK2 (adenylate kinase 2)
- DEFB1 (defensin beta 1)
- SPESP1 (sperm equatorial segment protein 1)
- ODF1 (outer dense fiber of sperm tails 1)
- SPINK13 (serine peptidase inhibitor Kazal type 13)
- PGK2 (phosphoglycerate kinase 2)
- ACR (acrosin)
- CATSPERG (catsper channel auxiliary subunit gamma)
- SPATA6 (spermatogenesis associated 6)
- TMEM225 (transmembrane protein 225)
- SERPINA5 (serpin family A member 5)
- DRC9 (dynein regulatory complex subunit 9)
- SV2B (synaptic vesicle glycoprotein 2B)
- IQUB (IQ motif and ubiquitin domain containing)
- ODF4 (outer dense fiber of sperm tails 4)
- SKIL (SKI like proto-oncogene)
- GPX5 (glutathione peroxidase 5)
- DNAJB13 (DnaJ heat shock protein family (Hsp40) member B13)
- TXNDC8 (thioredoxin domain containing 8)
- DLD (dihydrolipoamide dehydrogenase)
- FAM170B (family with sequence similarity 170 member B)
- RAB3A (RAB3A, member RAS oncogene family)
- ADAM15 (ADAM metallopeptidase domain 15)
- VEZT (vezatin, adherens junctions transmembrane protein)
- SPINK8 (serine peptidase inhibitor Kazal type 8 (putative))
- SPA17 (sperm autoantigenic protein 17)
- SPACA4 (sperm acrosome associated 4)
- ACRV1 (acrosomal vesicle protein 1)
- TSSK1B (testis specific serine kinase 1B)
- IFT172 (intraflagellar transport 172)
- ODF2 (outer dense fiber of sperm tails 2)
- GNAT3 (G protein subunit alpha transducin 3)
- RACGAP1 (Rac GTPase activating protein 1)
- DNAI2 (dynein axonemal intermediate chain 2)
- CXADR (CXADR cell adhesion molecule)
- NME8 (NME/NM23 family member 8)
- SEPTIN4 (septin 4)
- RNF38 (ring finger protein 38)
- KIT (KIT proto-oncogene, receptor tyrosine kinase)
- DRD2 (dopamine receptor D2)
- ZPBP2 (zona pellucida binding protein 2)
- TEX101 (testis expressed 101)
- NHERF1 (NHERF family PDZ scaffold protein 1)
- HSP90AB1 (heat shock protein 90 alpha family class B member 1)
- PATE4 (prostate and testis expressed 4)
- ARC (activity regulated cytoskeleton associated protein)
- SPACA3 (sperm acrosome associated 3)
- RSPH1 (radial spoke head component 1)
- NOTCH1 (notch receptor 1)
- SLC26A3 (solute carrier family 26 member 3)
- NME5 (NME/NM23 family member 5)
- TBXA2R (thromboxane A2 receptor)
- EQTN (equatorin)
- AKAP4 (A-kinase anchoring protein 4)
- MORN2 (MORN repeat containing 2)
- TSKS (testis specific serine kinase substrate)
- CAPN11 (calpain 11)
- MNS1 (meiosis specific nuclear structural 1)
- ATP6V1E2 (ATPase H+ transporting V1 subunit E2)
- SPACA1 (sperm acrosome associated 1)
- TEKT3 (tektin 3)
- DDX6 (DEAD-box helicase 6)
- FLACC1 (flagellum associated containing coiled-coil domains 1)
- ABHD2 (abhydrolase domain containing 2, acylglycerol lipase)
- IFT81 (intraflagellar transport 81)
- CAPZA3 (capping actin protein of muscle Z-line subunit alpha 3)
- CYLC1 (cylicin 1)
- RPGR (retinitis pigmentosa GTPase regulator)
- CATSPER3 (cation channel sperm associated 3)
- FABP9 (fatty acid binding protein 9)
- CLK3 (CDC like kinase 3)
- FLOT2 (flotillin 2)
- FNDC3A (fibronectin type III domain containing 3A)
- CAV2 (caveolin 2)
- LOXL1 (lysyl oxidase like 1)
- TEKT5 (tektin 5)
- STK31 (serine/threonine kinase 31)
- DYNLT4 (dynein light chain Tctex-type 4)
- ENKUR (enkurin, TRPC channel interacting protein)
- LRGUK (leucine rich repeats and guanylate kinase domain containing)
- PRKACA (protein kinase cAMP-activated catalytic subunit alpha)
- ZPBP (zona pellucida binding protein)
- POMT1 (protein O-mannosyltransferase 1)
- ZP3 (zona pellucida glycoprotein 3)
- TRIM36 (tripartite motif containing 36)
- SPINK1 (serine peptidase inhibitor Kazal type 1)
- SQSTM1 (sequestosome 1)
- GSTM3 (glutathione S-transferase mu 3)
- BSG (basigin (Ok blood group))
- CAV1 (caveolin 1)
- CALR (calreticulin)
- CD46 (CD46 molecule)
- SPEF2 (sperm flagellar and cilia associated 2)
- CABYR (calcium binding tyrosine phosphorylation regulated)
- CTNNA1 (catenin alpha 1)
- CRCP (CGRP receptor component)
- IQCF1 (IQ motif containing F1)
- TMEM190 (transmembrane protein 190)
- SPACA7 (sperm acrosome associated 7)
- SYT8 (synaptotagmin 8)
- SAXO1 (stabilizer of axonemal microtubules 1)
- TBC1D21 (TBC1 domain family member 21)
- CATSPER4 (cation channel sperm associated 4)
- HK1 (hexokinase 1)
- KIF2A (kinesin family member 2A)
- BMF (Bcl2 modifying factor)
- CEP131 (centrosomal protein 131)

Gene set: Sperm part
